Organism: Homo sapiens
Source: ChEA3 tissue library, lymphatic
Content: genes co-expressed with the factor in samples of this tissue

Co-expressed genes (300):
GGA3, STRADA, RP11-797H7.1, IFNLR1, PPP1R3E, HPS4, SLC2A11, ZC3H12D, LPIN1, SPATA32, BTBD18, SAFB2, INPP5E, PHF12, HEMK1, RAPGEF1, ZNF783, AMPD3, RFX1, YBX1P8, PCF11, YPEL1, MAP3K12, MRNIP, ANKHD1,
PTK6, CTD-2010I16.1, ZNF707, DMAP1, IL10RA, PLXNA3, FCRL1, TRIM38, KCNH8, PCSK7, RHBDF2, INPP5D, ZNF860, UBAP1L, SP140, RP11-12J10.3, TLR6, SFI1, BCAS4, SIDT1, TMEM154, GOLGA2P5, LPAR5, PPM1K, LAX1,
DNHD1, DRC3, NOM1, ACIN1, B3GNT4, RP11-144H23.2, MANBA, MARF1, SRRM2, FNBP4, LRRC56, PROX2, STAT6, STAG3L5P, PARP15, ZNF76, ZNF7, ZFP82, ZNF202, ZBP1, CD37, IQCN, PAN2, TMEM131, TNFRSF13C,
RP11-478C6.1, AC011933.2, PRKD2, IKZF3, MLLT6, ITPR1, ZNF446, MAP3K14, HCG4P11, SLC9A8, MICAL3, ZNF791, PTPN23, HLA-DQA1, PARVG, STKLD1, SLC12A3, CCDC154, KMT2B, BTBD6P1, JADE2, MS4A1, ARHGEF1, ELMOD3, TMEM268,
STX16-NPEPL1, CTD-2012J19.1, IKBKB, JMJD7-PLA2G4B, STIMATE-MUSTN1, WDFY4, AC013444.1, CYTH1, ZNF852, BANK1, SECISBP2, KCNAB3, KCNJ9, SFSWAP, RP11-950K24.2, TLE3, RP11-162G10.1, C15orf62, LA16C-431H6.6, POU2F2, PRSS53, AKAP8, ZNF506, SIDT2, EIF3EP2,
RUBCNL, MTERF4, FCHSD1, LDB1, BTN2A2, CD19, ZNF226, HLA-DQB1, AC011816.1, NLGN3, ALOX12, GUCA1B, NLRC5, RP11-564A8.4, POLM, DDX51, SLC4A5, CAPRIN2, KDM2A, RASGRP2, EP400P1, FMNL1, RP11-18B3.2, ZNF551, CARNS1,
TEP1, VMAC, RP11-34E5.4, DNAH1, DENND4B, PLEKHG2, GDF5-AS1, POU2AF1, FCMR, IGHV5-78, ATP2A3, LRRC24, SP140L, CERS4, PARP6, TLR7, FAM13B, MCOLN2, TOP6BL, PRPF3, CLEC2D, GRIPAP1, RP11-820K3.4, ITSN2, BLK,
CTC-412M14.5, ZMIZ2, C12orf76, SBF1, PDCD7, SLC15A4, C15orf40, SEL1L3, CMTR1, PDCL3P5, ZNF700, TRIM22, TRAF3, CATSPERH, GS1-124K5.2, PAX5, FCHSD2, CGAS, CCDC69, CDK13, PTPRO, KCNN4, TTC21A, GOLGA6L22, ZFYVE26,
ZBTB25, ZNF580, ZHX2, ZNF548, CARD11, MAPK8IP3, SUDS3P1, CIITA, ZNF775, LAPTM5, RAB11FIP4, ICOSLG, DOC2A, CLASRP, TNK2, AKAP11, CD22, CLK3, OGT, ST6GAL1, AP1B1P1, SLC2A6, SYTL1, ORAI2, RASAL3,
PUS10, RNF216, RP11-231N9.1, ZNF530, ZNF256, FCF1P7, ZNF439, DERL3, CTB-134H23.3, UTP6, RP11-358L22.2, RINL, FMNL3, KMT2D, RSL24D1P11, ZNF17, TFEB, GVINP1, GPCPD1, PRDM8, SH2D3A, FGD2, WDR91, TMEM106A, GGA2,
RSRC2, FSCN2, ZNF594, DPRXP4, DBNL, ZNF212, REL, CTD-2083E4.5, OR7D2, HERPUD1, RP11-311P8.2, GLYATL1B, CTC-281F24.3, ANKZF1, MAP4K2, TRPV3, TRANK1, FGFBP3, ZNF101, PRCD, BTG1, NCOA3, PLEKHF2, CATSPER2, DENND3,
RAB30, CH17-224D4.2, EP400, CTD-2369P2.10, CCDC88C, RHD, LINGO3, ZNF107, ZNF747, ZNF213, NSUN5P1, P2RX5-TAX1BP3, SNIP1, ZCWPW1, MIOS, CXorf65, CARMIL2, ZRSR2P1, TBC1D22A, MTMR1, RP4-816N1.8, ANGPTL7, CDCA4P1, AOC2, LY9

Transcription factor: ZNF274 (zinc finger protein 274)
